# normal onset of primary cell septum biogenesis

Organism: Schizosaccharomyces pombe
Source: PomBase single-locus phenotype annotations

A cellular process phenotype observed in the vegetative growth phase of the life cycle in which primary cell septum biogenesis  begins at the normal (i.e. indistinguishable from wild type) time relative to other cell cycle events.

Genes whose perturbation gives this phenotype (1):
- csc2 (FAR complex subunit Csc2): csc2delta (deletion, microscopy) PMID:29813053

Identifier: FYPO:0006833
Synonyms: normal onset of primary cell septum biogenesis during vegetative growth; normal onset of primary cell septum formation; normal onset of primary septum biogenesis; normal timing of primary cell septum biogenesis
Parent terms: is a normal cellular process during vegetative growth
